Gene set: MP_ABNORMAL_RENAL_GLOMERULAR_FILTRATION
Species: Mus musculus
Database: MSigDB 2026.2.Mm, Mammalian Phenotype Ontology
Description: anomaly in the process in which plasma is filtered through the glomerular membrane which consists of capillary endothelial cells, the basement membrane, and epithelial cells
Exact source: MP:0013284

Members (30):
Abcg2, Adcy3, Clcnkb, Clec2h, Col4a3, Crim1, Cybb, Emcn, Ermp1, Fxyd4, Gata5, Grm1, Hnf1a, Ins2, Kcnj1, Kcnmb1, Lamb2, Lgmn, Magi2, Mas1, Myo1e, Parp1, Ptgs1, Ptgs2, Ptpro,
Ren1, Sgk1, Slc4a5, Umod, Vegfa
